Organism: Homo sapiens
Source: Gene Ontology annotations
Aspect: biological process
Evidence codes: IBA biological aspect of ancestor; IDA direct assay; IEA electronic annotation; ISS sequence or structural similarity; TAS traceable author statement

Genes annotated directly (7):
- SH2B3 (SH2B adaptor protein 3): acts upstream of or within negative effect, IDA PMID:20404132; TAS PMID:27430239 | involved in, ISS; IBA; IEA
- THPO (thrombopoietin): involved in, IDA PMID:15337790; IDA PMID:37633268; ISS; IBA; 1 more
- JAK2 (Janus kinase 2): involved in, IDA PMID:15899890
- CIB1 (calcium and integrin binding 1): involved in, ISS
- MPL (MPL proto-oncogene, thrombopoietin receptor): involved in, IDA PMID:37633268; IBA; IEA
- RBM15 (RNA binding motif protein 15): involved in, ISS; IEA
- STAT5A (signal transducer and activator of transcription 5A): involved in, IDA PMID:9122198

Complexes and other annotated entities (1):
- Thrombopoietin receptor-ligand complex: involved in, IDA PMID:37633268

GO term: thrombopoietin-mediated signaling pathway
The series of molecular signals initiated by thrombopoietin binding to its receptor on the surface of a target cell, and ending with the regulation of a downstream cellular process, e.g. transcription.
Identifier: GO:0038163
Synonyms: THPO signaling pathway; THPO/MPL signaling pathway; thrombopoietin receptor signaling pathway
Parent terms: is a chemokine-mediated signaling pathway
